Disease: Childhood Medulloblastoma
Species: Homo sapiens
Database: DisGeNET, curated associations
UMLS: C0278510
Class: Neoplastic Process

Associated genes (43):
- CTNNB1 (catenin beta 1): score 0.40; CTD; 0 papers
- MYC (MYC proto-oncogene, bHLH transcription factor): score 0.40; CTD; 1 papers
- MYCN (MYCN proto-oncogene, bHLH transcription factor): score 0.40; CTD; 1 papers
- OTX2 (orthodenticle homeobox 2): score 0.40; CTD; 1 papers
- PIK3CG (phosphatidylinositol-4,5-bisphosphate 3-kinase catalytic subunit gamma): score 0.40; CTD; 1 papers
- PTCH1 (patched 1): score 0.40; CTD; 3 papers
- STAT3 (signal transducer and activator of transcription 3): score 0.40; CTD; 1 papers
- SUFU (SUFU negative regulator of hedgehog signaling): score 0.40; CTD; 0 papers
- ATOH1 (atonal bHLH transcription factor 1): score 0.39; CTD; 1 papers
- APC (APC regulator of Wnt signaling pathway): score 0.38; CTD; 1 papers
- CDK6 (cyclin dependent kinase 6): score 0.38; CTD; 2 papers
- ERBB2 (erb-b2 receptor tyrosine kinase 2): score 0.38; CTD; 1 papers
- RASSF1 (Ras association domain family member 1): score 0.36; CTD; 1 papers
- ESR2 (estrogen receptor 2): score 0.35; CTD; 1 papers
- HIC1 (HIC ZBTB transcriptional repressor 1): score 0.35; CTD; 1 papers
- DNMT1 (DNA methyltransferase 1): score 0.34; CTD; 1 papers
- PDGFRA (platelet derived growth factor receptor alpha): score 0.34; CTD; 1 papers
- BRD4 (bromodomain containing 4): score 0.34; CTD; 1 papers
- BRCA2 (BRCA2 DNA repair associated): score 0.33; CTD; 0 papers
- PRAME (PRAME nuclear receptor transcriptional regulator): score 0.33; CTD; 1 papers
- MYCL (MYCL proto-oncogene, bHLH transcription factor): score 0.31; CTD; 1 papers
- S100A4 (S100 calcium binding protein A4): score 0.31; CTD; 1 papers
- S100A6 (S100 calcium binding protein A6): score 0.31; CTD; 1 papers
- S100A10 (S100 calcium binding protein A10): score 0.31; CTD; 1 papers
- SCG5 (secretogranin V): score 0.31; CTD; 1 papers
- VAV1 (vav guanine nucleotide exchange factor 1): score 0.31; CTD; 1 papers
- PTCH2 (patched 2): score 0.31; CTD; 0 papers
- STRADA (STE20 related adaptor alpha): score 0.31; CTD; 1 papers
- CCNE1 (cyclin E1): score 0.30; CTD; 1 papers
- FLI1 (Fli-1 proto-oncogene, ETS transcription factor): score 0.30; CTD; 1 papers
- MPL (MPL proto-oncogene, thrombopoietin receptor): score 0.30; CTD; 1 papers
- BRD2 (bromodomain containing 2): score 0.30; CTD; 1 papers
- SKP2 (S-phase kinase associated protein 2): score 0.30; CTD; 1 papers
- KAT6A (lysine acetyltransferase 6A): score 0.30; CTD; 1 papers
- BRD3 (bromodomain containing 3): score 0.30; CTD; 1 papers
- IRS2 (insulin receptor substrate 2): score 0.30; CTD; 1 papers
- SCML2 (Scm polycomb group protein like 2): score 0.30; CTD; 1 papers
- KDM4B (lysine demethylase 4B): score 0.30; CTD; 1 papers
- KDM4C (lysine demethylase 4C): score 0.30; CTD; 1 papers
- EHMT1 (euchromatic histone lysine methyltransferase 1): score 0.30; CTD; 1 papers
- L3MBTL2 (L3MBTL histone methyl-lysine binding protein 2): score 0.30; CTD; 1 papers
- L3MBTL3 (L3MBTL histone methyl-lysine binding protein 3): score 0.30; CTD; 1 papers
- SMYD4 (SET and MYND domain containing 4): score 0.30; CTD; 1 papers
